Organism: Canis lupus familiaris
Source: Gene Ontology annotations
Aspect: molecular function
Evidence codes: IEA electronic annotation

Genes annotated directly (1):
- TDG (thymine DNA glycosylase): enables, IEA

GO term: G/U mismatch-specific uracil-DNA glycosylase activity
Hydrolyzes mismatched double-stranded DNA and polynucleotides, releasing free uracil and leaving an apyrimidinic (AP) site.
Identifier: GO:0043739
Synonyms: GU mismatch-specific uracil-DNA glycosylase activity; MUG
Parent terms: is a uracil DNA N-glycosylase activity; is a pyrimidine-specific mismatch base pair DNA N-glycosylase activity
